GO term: glycosylphosphatidylinositol-N-acetylglucosaminyltransferase (GPI-GnT) complex
Species: Gallus gallus
Database: Gene Ontology annotations
Description: An enzyme complex that catalyzes the transfer of GlcNAc from UDP-GlcNAc to an acceptor phosphatidylinositol, the first step in the production of GPI anchors for cell surface proteins. The complex contains PIG-A, PIG-C, PIG-H, PIG-Q, PIG-P, and DPM2 in human, and Eri1p, Gpi1p, Gpi2p, Gpi15p, Gpi19p, and Spt14p in budding yeast.
Identifier: GO:0000506
Synonyms: GPI-GlcNAc transferase complex; GPI-GnT complex; GPI-N-acetylglucosaminyltransferase complex
Parent terms: is a membrane protein complex; is a endoplasmic reticulum protein-containing complex; is a transferase complex; part of endoplasmic reticulum membrane
Aspect: cellular component
Evidence codes: IBA biological aspect of ancestor; IEA electronic annotation

Genes annotated directly (5):
- PIGA (phosphatidylinositol glycan anchor biosynthesis class A): part of, IEA; IBA
- PIGC (phosphatidylinositol glycan anchor biosynthesis class C): part of, IBA; IEA
- PIGH (phosphatidylinositol glycan anchor biosynthesis class H): part of, IEA
- PIGP (phosphatidylinositol glycan anchor biosynthesis class P): part of, IEA
- PIGY (phosphatidylinositol glycan anchor biosynthesis class Y): part of, IBA; IEA
